# HCC1954

Organism: Homo sapiens
Source: Enrichr library ARCHS4 Cell-lines
Set type: genes most highly and specifically expressed in a cell line or tissue across uniformly processed public RNA-seq samples
Resource: http://amp.pharm.mssm.edu/archs4

Genes (2394):
A2ML1 AARD ABCA12 ABCA4 ABCB11 ABHD11 ABHD16B ABHD17AP5 ABHD17C ABHD4 ABLIM2 ABTB2 ABTB3 ACE2 ACHE ACP3 ACSL1 ACSM4 ACTB ACTBL2 ACTBP1 ACTBP2 ACTBP7 ACTBP9 ACTG1P1
ACTG1P14 ACTG1P19 ACTG1P21 ACTG1P23 ACTN1 ACTN4P1 ACTP1 ACTR3P2 ACTRT1 ADAD2 ADAM15 ADAMTS15 ADAR ADAT3 ADCY8 ADGRF1 ADGRF4 ADGRF5 ADGRG1 ADH1C ADH5P2 ADORA1 ADORA2B ADRA1B ADRA1D
ADRA2B ADRB1 AFAP1 AFAP1L2 AFG3L2P1 AGR2 AGRN AIF1L AIM2 AJUBA AK4P1 AK4P4 AK4P6 AK8 AKAP6 AKR1B10 AKR1B10P1 AKR1B15 AKR1C1 AKR1C2 AKR1C3 AKR1E2 ALDH16A1 ALDH1A3 ALDH3A1
ALDH3B2 ALDH7A1P1 ALDOAP1 ALDOAP2 ALG1L7P ALG1L9P ALOX15 ALPG ALPP ALS2CL AMH AMOT AMOTL1 AMTN AMY1B ANKEF1 ANKRD2 ANKRD22 ANKRD34B ANKRD35 ANKRD49 ANO1 ANO9 ANP32BP1 ANXA1
ANXA2P1 ANXA2P3 ANXA3 ANXA8 ANXA8L1 AP1M2 APH1A APOBEC3B APOBEC3H APOL1 APOL3 APOL6 ARFGEF3 ARHGAP23 ARHGAP23P1 ARHGAP27 ARHGAP29 ARHGAP40 ARHGAP8 ARHGDIB ARHGEF16 ARHGEF19 ARHGEF34P ARHGEF35 ARHGEF37
ARHGEF38 ARHGEF4 ARHGEF5 ARL14 ARL14EPL ARL4AP2 ARL4D ARL8A ARPC1B ARPC3P1 ARPC3P2 ARPC3P5 ARPIN ARRDC5 ARSD ARSH ART3 ASCL2 ASLP1 ASPHD2 ASS1 ASS1P10 ASS1P11 ASS1P4 ASS1P5
ASS1P6 ASS1P7 ASS1P9 ATAD2 ATP10D ATP13A4 ATP13A5 ATP1B1 ATP2A2 ATP2B4 ATP2C2 ATP5F1EP2 ATP5MC1P4 ATP5PBP6 ATP6V0A4 ATP6V1B1 ATP8B1 AWAT2 AZGP1 AZGP1P1 AZIN1 B3GALT4 B3GALT5 B3GNT3 B3GNT5
B4GALNT3 B4GALT1 B4GALT5 BACE2 BATF BBOX1 BCAM BCAP31P2 BCAR1P2 BCKDHA BCL11B BCL3 BCL9L BDKRB1 BDKRB2 BECN2 BEX5 BHLHE41 BICDL1 BICDL2 BICRA BIK BIRC2 BIRC3 BLNK
BLVRB BMF BMP2 BMP3 BPIFA1 BPIFA2 BPIFB1 BRD10 BRD9 BRD9P2 BSPRY BST2 BTC BTF3P15 BTF3P4 BTF3P5 BTF3P7 BTF3P9 BTNL9 BUB1B-PAK6 C1orf116 C1QTNF6 C1R C2CD4D CACFD1
CACNG1 CACNG4 CADM4 CAGE1 CALB2 CALHM3 CALM2P3 CALML3 CALML5 CALR4P CAMK2N1 CAMP CAMSAP3 CAPN1 CAPN13 CAPN14 CAPN2 CAPN8 CAPN9 CAPNS2 CAPSL CARD14 CARD16 CARD17P CARD19
CARD6 CASK CASP1 CASP10 CASP14 CASP1P2 CASP4 CASP5 CASZ1 CBLC CBR3 CBX3P9 CCDC102A CCDC120 CCDC185 CCDC33 CCDC71L CCL17 CCL2 CCL26 CCL28 CCL3 CCL3L3 CCL5 CCNB3
CCND1 CCNJL CCNO CCNP CCR1 CCR3 CCT5P1 CCT5P2 CD163L1 CD164L2 CD177 CD1D CD22 CD24 CD24P2 CD24P4 CD274 CD44 CD82 CD86 CD8A CDC25B CDC37L1 CDC42BPG CDC42EP5
CDC42P3 CDC42P6 CDC50B CDCA4P1 CDCP1 CDH1 CDH16 CDH22 CDH3 CDH5 CDK16 CDK5R2 CDK7P1 CDK9 CDKN2A CDKN2B CDR2L CDS1 CDSN CEACAM1 CEACAM19 CEACAM5 CEACAM6 CEACAM7 CEACAMP10
CEACAMP11 CEACAMP5 CEBPB CEBPD CELSR3 CEP170B CEP72 CERS4 CES1 CES1P1 CES1P2 CES5AP1 CFAP144 CFAP184 CFB CFI CGB5 CGB7 CGB8 CGN CHAD CHADL CHCHD2P6 CHCHD2P8 CHCHD2P9
CHD3 CHI3L2 CHMP1B CHMP4C CHST15 CHTF8P1 CIB3 CICP2 CICP23 CICP4 CILK1 CIMAP1B CITED4 CKS1BP7 CLCA2 CLCN1 CLCN4 CLDN1 CLDN16 CLDN23 CLDN3 CLDN4 CLDN7 CLDN8 CLDN9
CLIC3 CLLU1-AS1 CLMN CLPSL1 CLPSL2 CLPTM1L CLTRN CMPK2 CMTM2 CNDP2 CNFN CNGA1 CNGA2 CNKSR1 CNN2P1 CNN2P4 CNNM4 CNOT12 CNOT6 CNOT6LP1 CNTLN CNTN1 CNTN5 CNTNAP3 COL11A2
COL12A1 COL13A1 COL17A1 COL23A1 COL5A1 CORO2A CORO6 COTL1 COX7B2 CP CPA4 CPA5 CPAMD8 CPHL1P CPNE4 CRABP2 CRACDL CRB3 CREG1 CRHR1 CRISPLD2 CRYBB3 CRYBG2 CSF1 CSF1R
CSF2 CSGALNACT1 CST6 CSTA CT83 CTAGE12P CTAGE15 CTAGE4 CTAGE8 CTNNA1P1 CTNND1 CTSC CTSD CTSF CTSH CTSO CTSS CTSZ CTTN CTXN1 CX3CL1 CXCL10 CXCL11 CXCL16 CXCL17
CXCL2 CXCL8 CXCR5 CYB561 CYCSP39 CYP1B1 CYP26A1 CYP26B1 CYP2A13 CYP2A6 CYP2A7 CYP2B7P CYP2F1 CYP2G1P CYP2J2 CYP2S1 CYP2T1P CYP2T3P CYP39A1 CYP4B1 CYP4F11 CYP4F12 CYP4F23P CYP4F3 CYP4X1
CYP4Z1 CYP4Z2P CYP8B1 CYTH2 DAB2IP DAG1 DAPP1 DCST2 DCSTAMP DCUN1D5 DDR1 DDX11L10 DDX60 DEFB1 DENND1C DENND2B DENND2D DERL1 DHFRP1 DHRS3 DHRS9 DHX40P1 DHX58 DIO3 DLK2
DLL1 DLX3 DMBT1 DMRTC2 DNAAF3 DNAH5 DNAJA1P2 DNAJB3P DOK7 DSP DTX2 DTX2P1 DTX3L DTX4 DUSP10 DUSP23 DUSP4 DUXAP2 DYNC1I2P1 DYNLL1P7 DYNLRB2 E2F1 EBF4 ECHDC3 EDN1
EDN2 EEF1DP5 EEF1E1-BLOC1S5 EEF1E1P1 EEF1GP1 EEF1GP5 EEIG1 EFHD1 EFNA1 EFNB3 EFR3A EFS EGF EGFL6 EGFR EGLN2 EGLN3 EGR4 EHD1 EHD2 EHF EIF1AXP1 EIF1P3 EIF1P5 EIF3E
EIF3H EIF4A1P10 EIF4A1P2 EIF4A1P4 EIF4G1 EIF5AP4 ELF3 ELFN2 ELL2P1 ELOCP2 ELSPBP1 EMC2 EML2 EMP1 EN1 ENDOD1 ENPP4 ENPP5 ENTPD3 ENTPD8 ENTREP1 EPB41L1 EPB41L4B EPCAM EPGN
EPHA1 EPHA10 EPHB2 EPHB3 EPHB6 EPHX1 EPN3 EPS8 EPS8L1 EPS8L2 ERBB2 ERCC2 ERFE ERMP1 ERP27 ESR1 ESRP1 ESRP2 ESRRA ETS2 ETV3 ETV7 EVPL EVPLL EVX1
EXOC3 EXOSC3P1 EXT1 EYA2 F11R F12 F2RL1 F8A3 FA2H FADD FAHD2CP FAM110A FAM110C FAM111A FAM111B FAM120A FAM131B FAM131C FAM157A FAM174B FAM209A FAM209B FAM20C FAM25BP FAM25C
FAM30B FAM30C FAM50B FAM91A1 FAM91A3P FAM9C FANCD2P2 FANK1 FAP FAT2 FATE1 FAUP1 FBLN1 FBLN2 FBP2 FBXL16 FBXO32 FBXO39 FBXO46 FBXO47 FBXW10 FBXW10B FCMR FCN2 FDPSP1
FDPSP5 FDPSP7 FEM1C FER1L4 FER1L6 FERMT1 FGB FGD3 FGF19 FGF3 FGF4 FGFBP1 FGFR4 FHDC1 FHL2 FHOD3 FIBCD1 FKBP1A FKBP1C FLNA FLRT3 FMN1 FMO2 FMO3 FMO9P
FOLR1 FOXA1 FOXD4 FOXI1 FOXI3 FOXN1 FOXO6 FOXQ1 FPGS FRMD6 FRMD8 FTH1 FTH1P10 FTH1P11 FTH1P12 FTH1P15 FTH1P16 FTH1P2 FTH1P20 FTH1P21 FTH1P23 FTH1P3 FTH1P4 FTH1P5 FTH1P7
FTH1P8 FTLP14 FTMT FUT2 FUT3 FXYD3 FXYD5 FXYD7 FYB1 FZD10 FZD2 G6PD GABRA3 GABRE GADD45G GALC GALNT14 GALNT18 GALNT3 GALNT6 GAPDHP1 GAPDHP14 GAPDHP27 GAPDHP32 GAPDHP44
GAPDHP46 GAPDHP58 GAPDHP62 GAPDHP63 GAPDHP64 GAPDHP65 GAPDHP69 GAPDHP71 GAPDHP73 GAPDHP74 GAREM1 GAS2L2 GASK1A GATA3 GATA5 GATA6 GBA1 GBP1 GBP2 GBP3 GCLC GCLM GCNT1 GCNT2 GDAP1
GFOD1 GGT5 GGT6 GGTLC4P GINS4 GIPC1 GJA5 GJB2 GJB3 GJB4 GJB5 GJB6 GJD3 GLDN GLRXP3 GLYATL1B GLYATL1P1 GLYATL1P4 GLYATL2 GM2A GNA15 GNAO1 GNAS GOLGA2P6 GOLGA2P8
GOLGA7B GOLM1 GOLT1A GON4L GPC1 GPC4 GPCPD1 GPR156 GPR158 GPR39 GPR78 GPR87 GPRC5A GPRC5B GPRIN2 GPS2P1 GPX1P1 GPX1P2 GPX2 GRAMD2A GRAMD4P7 GRB7 GRHL1 GRHL2 GRHL3
GRID2IP GRIFIN GRIK3 GRIK5 GRK6 GSDMA GSDMB GSDMC GSDMD GUCY1A1 GUCY2EP H2BC19P H3P16 H3P36 H3P44 HAS1 HAS3 HCAR1 HCAR2 HCAR3 HCG4P3 HCG4P5 HDAC9 HDGF HDHD3
HELZ2 HENMT1 HEPHL1 HERC5 HERC6 HES2 HFE HID1 HIPK4 HK2P1 HLA-B HLA-C HLA-DMA HLA-DOB HLA-DQB1 HLA-DRA HLA-DRB1 HLA-DRB3 HLA-DRB4 HLA-DRB5 HLA-DRB9 HLA-E HLA-J HLA-K HLA-U
HMCN2 HMGA1P1 HMGA1P3 HMGB1P1 HMGB1P41 HMGB2P1 HMGB3 HMGB3P6 HMGB3P8 HMGN1 HMGN1P17 HMGN1P26 HMGN1P28 HMGN1P30 HMGN1P35 HMGN1P36 HMGN1P37 HMGN1P38 HMGN1P4 HMGN2P10 HMGN2P13 HMGN2P17 HMGN2P18 HMGN2P19 HMGN2P20
HMGN2P21 HMGN2P24 HMGN2P25 HMGN2P30 HMGN2P31 HMGN2P32 HMGN2P39 HMGN2P41 HMGN2P7 HMX1 HNRNPA1P22 HNRNPA1P26 HNRNPA1P27 HNRNPA1P33 HNRNPA1P64 HNRNPA1P8 HNRNPA3P1 HNRNPA3P10 HNRNPA3P12 HNRNPA3P14 HNRNPA3P3 HNRNPA3P4 HNRNPABP1 HNRNPCL1 HNRNPKP1
HNRNPKP2 HNRNPKP4 HNRNPUL1 HOMER3 HOXA2 HOXA3 HOXA9 HOXB2 HOXC10 HOXC11 HOXC13 HPGD HPSE HR HRNR HS3ST3B1 HS6ST1P1 HS6ST2 HSFX1 HSP90AA2P HSP90AA4P HSP90AA5P HSP90AA6P HSPA8P1 HSPA9P1
HSPB1 HSPB1P1 HSPB1P2 HSPE1P5 HTATSF1P2 HTR1D HTR2C HTR3A HYDIN HYDIN2 ID1 ID4 IDO1 IER3 IER5L IFFO2 IFI16 IFI27 IFI44 IFI44L IFI6 IFIH1 IFIT2 IFIT3 IFITM1
IFITM10 IFITM3 IFITM8P IFITM9P IFNE IFNL1 IFNL2 IFNL3 IGFBP3 IGFBP5 IGHE IGKV1OR2-108 IGSF23 IGSF3 IGSF9 IKBKB IKBKE IKBKGP1 IKZF2 IL17RE IL18 IL19 IL1R1 IL1RAP IL1RAPL2
IL1RN IL20 IL20RA IL22RA2 IL24 IL36G IL36RN IL38 IL4R IL7 IL7R ILDR1 IMPA2 INAVA INHBA INHBB INKA1 INO80B-WBP1 INPP4B INTS6P1 INTS8 IP6K3 IPMKP1 IQGAP3 IQSEC2
IRF1 IRF2BP2 IRF5 IRF6 IRF7 IRF8 IRF9 IRGM IRX2 IRX3 IRX5 IRX6 ISCA1P1 ISCA1P2 ISLR ISM1 ITGA3 ITGAL ITGB2 ITGB4 ITGB6 ITIH4 ITPA ITPK1 ITPKC
ITPRIPL2 IVL JAG1 JAG2 JAK2 JPH2 JUNB JUP KCND2 KCNG1 KCNIP3 KCNK1 KCNN4 KCNQ1 KCNS3 KCTD1 KCTD11 KCTD8 KDF1 KDM4C KDM4D KIAA0040 KIAA0319 KIAA0513 KIAA1217
KIAA1671 KIF12 KIF21B KIF25 KIF4B KISS1 KITLG KLC3 KLF2P1 KLF5 KLHDC7A KLHDC7B KLHL30 KLHL38 KLHL5 KLK10 KLK14 KLK5 KLK6 KLK7 KLK8 KLK9 KLRG2 KMO KPNA7
KRABD1 KREMEN2 KRT10 KRT13 KRT14 KRT15 KRT16 KRT16P1 KRT16P2 KRT16P3 KRT16P4 KRT16P5 KRT16P6 KRT17 KRT17P1 KRT17P2 KRT17P3 KRT17P6 KRT18P1 KRT18P10 KRT18P11 KRT18P13 KRT18P14 KRT18P15 KRT18P16
KRT18P17 KRT18P18 KRT18P19 KRT18P2 KRT18P20 KRT18P21 KRT18P22 KRT18P23 KRT18P24 KRT18P25 KRT18P26 KRT18P27 KRT18P28 KRT18P29 KRT18P3 KRT18P32 KRT18P34 KRT18P35 KRT18P37 KRT18P38 KRT18P39 KRT18P4 KRT18P42 KRT18P43 KRT18P45
KRT18P47 KRT18P48 KRT18P50 KRT18P51 KRT18P52 KRT18P56 KRT18P64 KRT18P65 KRT18P66 KRT18P67 KRT18P68 KRT18P8 KRT18P9 KRT19P1 KRT23 KRT3 KRT31 KRT32 KRT33A KRT33B KRT34 KRT39 KRT4 KRT40 KRT5
KRT6A KRT6B KRT7 KRT74 KRT75 KRT78 KRT8 KRT80 KRT81 KRT82 KRT83 KRT84 KRT85 KRT86 KRT87P KRT89P KRT8P1 KRT8P10 KRT8P11 KRT8P13 KRT8P14 KRT8P15 KRT8P17 KRT8P18 KRT8P19
KRT8P2 KRT8P20 KRT8P21 KRT8P22 KRT8P23 KRT8P24 KRT8P25 KRT8P26 KRT8P3 KRT8P30 KRT8P31 KRT8P32 KRT8P34 KRT8P35 KRT8P36 KRT8P37 KRT8P38 KRT8P41 KRT8P42 KRT8P43 KRT8P44 KRT8P45 KRT8P47 KRT8P48 KRT8P49
KRT8P5 KRT8P51 KRT8P7 KRT8P8 KRT8P9 KRT9 KRTAP5-2 LAD1 LAMA3 LAMA5 LAMB3 LAMP2 LAMP3 LAP3P2 LAPTM4B LAPTM4BP1 LAPTM4BP2 LASP1 LASP1NB LBP LCN2 LDHAP3 LDOC1 LEMD1 LFNG
LGALS3 LGALS3BP LGALS9 LGALS9B LGALS9C LGI4 LGMNP1 LHFPL1 LHX1 LHX5 LIF LIMA1 LIMCH1 LIMK2 LINC00266-2P LINC00431 LIPG LIPH LIPK LIPM LITAF LLGL2 LMAN2 LMNA LMTK3
LMX1B LONRF2P1 LPAR1 LPAR2 LPAR3 LPCAT1 LPCAT2 LRATD1 LRATD2 LRG1 LRP10 LRRC1 LRRC26 LRRC37A13P LRRC3C LRRC55 LRRC75B LRRN2 LSR LTC4S LTO1 LURAP1L LUZP6 LY6D LY6E
LY6K LYNX1 LYPD1 LYPD2 LYPD3 LYPD6 LYPD6B LYZL2 LYZL4 MAB21L4 MACC1 MAF MAFB MAFK MAGEA3 MAGEA6 MAGEB4 MAL2 MALL MAML2 MAMLD1 MAOA MAP1LC3B2 MAP3K11 MAP3K13
MAP3K6 MAP3K9 MAP7 MAP9 MAPK13 MAPK9 MARCO MARK2 MARVELD3 MATN2 MATN4 MAVS MB MBOAT7 MBP MCC MDFI MDGA1 MEAK7 MED15 MED30 MEGF6 MEIS3P1 MEIS3P2 MELTF
MET MEX3D MFAP3L MGAM MGAM2 MGAT1 MGAT4A MGAT5B MGLL MGP MGST1 MICAL2 MICALL1 MICOS10P3 MID2 MIEN1 MILR1 MIMS2 MISP MLF2 MLIP MLLT6 MLPH MMP13 MMP2
MMP20 MMP28 MMP7 MPP2 MPZL2 MRE11 MRE11P1 MROH2A MROH3P MRPL36 MRPL42P4 MRPS26 MRPS36P1 MSANTD1 MSMB MSNP1 MST1R MT1P1 MTCO1P3 MTCO1P40 MTCO1P53 MTCO2P12 MTCO2P2 MTCO3P22 MTDH
MTMR11 MTND4LP1 MTND4LP30 MTND4LP5 MTND4P12 MTND4P24 MTRF1LP2 MTSS1 MTX1LP MUC1 MUC16 MUC2 MUC20 MUC20P1 MUC3A MUC4 MUC5B MUC7 MUCL1 MUSK MVP MXD3 MXRA5 MXRA5Y MYEOV
MYH14 MYH16 MYH9 MYL12AP1 MYL12BP1 MYL12BP2 MYL12BP3 MYL7 MYLK2 MYLKP1 MYO10 MYO18A MYO1B MYO5B MYO7B MYOF MYPN NACA3P NALF2 NAMPT NANOGP7 NAPRT NAT2 NCF4 NCK2
NCOA7 NDUFS6 NECAB2 NECTIN1 NECTIN4 NEDD9 NELFCD NEURL1B NEURL3 NF1 NFIB NFKBIZ NGFR NHLRC1 NHS NHSL3 NIBAN2 NIPAL1 NIPAL2 NKX1-2 NKX2-1 NKX2-8 NKX6-1 NLRP2 NMI
NNMT NOD2 NOTCH1 NOTCH3 NOXA1 NPBWR1 NPEPL1 NPY4R NQO1 NR2F6 NSD1 NSFL1C NSUN7 NTAN1P3 NTAQ1 NTF4 NTN1 NTN5 NTRK2 NUS1P1 NUTF2P2 NUTM2E NWD1 NWD2 NXN
OAS1 OAS2 OAS3 OASL OBP2B OBSCN OBSL1 OCIAD2 OCM ODF4 OLFM4 OLIG1 OLIG2 OLR1 OPN3 OR10H1 OR13E1P OR2A7 OR2A9P OR2I1 OR56A3 OR5B12 OR5B2 OR7E14P OR7E91P
ORMDL3 OSGIN1 OSMR OSR2 OTOP1 OTUB2 OTUD1 OTUD7B OVOL1 OVOL2 OXR1 P2RY2 P2RY6 P3H2 PABPC1 PABPC1P1 PABPC1P10 PABPC1P2 PABPC1P4 PABPC3 PADI1 PADI2 PADI3 PAICSP4 PAIP1
PAK6 PALM2AKAP2 PANX2 PAQR6 PARM1 PARP10 PARP1P1 PARP4P1 PARP4P2 PARP9 PATJ PAX9 PCDH1 PCDH7 PCDHA10 PCDHB6 PCED1B PCNAP3 PCNAP4 PDCD1LG2 PDCD6 PDCL3P5 PDGFB PDLIM1P1 PDP1
PDZD2 PDZD4 PDZK1IP1 PECAM1 PELI2 PERM1 PERP PEX11A PFKFB3 PFN1P1 PFN3 PGAM1P7 PGAP3 PGBD5 PGDP1 PGK1P2 PGLYRP3 PGLYRP4 PGM2L1 PHEX PHLDA3 PI3 PIGR PIK3C2B PIK3R3
PIP PITPNM3 PITX1 PJA1 PKMP1 PKMP5 PKP3 PLA2G2F PLAAT1 PLAAT2 PLAAT4 PLAC1 PLAT PLAU PLAUR PLB1 PLCB3 PLCXD3 PLEKHA3P1 PLEKHA6 PLEKHA7 PLEKHF1 PLEKHF2 PLEKHG1 PLEKHN1
PLEKHS1 PLGRKT PLIN1 PLK5 PLPP2 PLPP3 PLPP6 PLSCR1 PLXNA2 PLXNB3 PMS2P9 PNMT PNRC2P1 POLB POLR3GP1 POLR3GP2 POLRMTP1 POM121L1P POM121L9P POTEH POU2AF3 POU2F2 PPDPF PPFIA1 PPIAL4C
PPIAL4D PPIAP11 PPIAP13 PPIAP15 PPIAP21 PPIAP22 PPIAP23 PPIAP28 PPIAP29 PPIAP31 PPIAP33 PPIAP9 PPL PPP1R13L PPP1R14B PPP1R14C PPP1R1B PPP1R26P4 PPP1R37 PPP1R3D PPP2R2C PRELID1P1 PRELID1P4 PRELID3BP10 PRICKLE1
PRKAG3 PRKCD PRKCH PRNP PROM1 PROM2 PROSER2 PRR12 PRR15 PRR15L PRR32 PRR5-ARHGAP8 PRRG2 PRRG4 PRSS22 PRSS23 PRSS8 PRUNE1P1 PSAT1P1 PSAT1P3 PSCA PSIP1 PSMA6P1 PSMA6P4 PSMB3P2
PSMB8 PSMB9 PSMC1P1 PSMC1P10 PSMC1P11 PSMC1P2 PSME2 PSME2P2 PSORS1C1 PSORS1C2 PSPHP1 PSTPIP2 PTAFR PTBP1P PTGER4 PTGES PTGES3P1 PTGES3P3 PTGR1 PTGS2 PTK7 PTMAP3 PTMAP8 PTPA PTPN13
PTPN3 PTPN6 PTPRF PTPRT PTPRU PTRH1 PTTG1IP PUM3 PWWP2B PXDC1 QRFP QSOX1 RAB19 RAB1C RAB20 RAB22A RAB25 RAB27B RAB3D RAB43 RAB4B RAB4B-EGLN2 RAB7B RAC1P4 RAC1P5
RACK1 RAD21 RAD23B RAD23BP1 RAD51AP2 RAET1L RAI1 RAI14 RALB RANBP6 RANGAP1 RANP2 RAP2CP1 RAPGEF3 RARG RARRES1 RASAL1 RASD2 RASGRF1 RASL10A RASL11A RASL11B RASSF6 RASSF7 RBBP8NL
RBM38 RBM47 RBM8B RCSD1 RDH10 REEP5 RELB REPS2 RETNLB RGS20 RHBDF2 RHBDL2 RHOD RHOV RHPN2 RIBC2 RIC1 RIPK4 RIT1 RLN1 RNASE10 RNASE7 RND3 RNF112 RNF114
RNF144B RNF223 RNF224 RNF2P1 RNF39 RNFT1P3 RNPEP ROS1 RPL10P3 RPL12P25 RPL13P2 RPL17P11 RPL17P43 RPL18AP16 RPL18AP3 RPL19P21 RPL23AP48 RPL23AP59 RPL23AP61 RPL23AP65 RPL23AP97 RPL26P19 RPL29P3 RPL30P14 RPL30P3
RPL30P4 RPL30P7 RPL31P35 RPL31P59 RPL31P63 RPL34P33 RPL36AP21 RPL36AP39 RPL36AP43 RPL37AP8 RPL37P1 RPL37P2 RPL37P23 RPL39L RPL39P38 RPL5P17 RPL5P25 RPL7AP30 RPL7AP58 RPL7AP60 RPL7AP66 RPL7AP8 RPL7L1P1 RPL7P15 RPL7P48
RPL9P25 RPL9P28 RPL9P7 RPS10P5 RPS11P1 RPS18P12 RPS18P13 RPS20P24 RPS21P4 RPS26P13 RPS26P28 RPS26P49 RPS2P35 RPS2P4 RPS2P46 RPS2P48 RPS2P55 RPS2P7 RPS3AP14 RPS3AP33 RPS3AP4 RPS3AP54 RPS3P6 RPS4XP7 RPS6KA4
RPS7P3 RPS9P1 RPSAP15 RPSAP39 RSAD2 RSPH1 RTL8B RTN2 RTN4R RTN4RL1 RTP4 RUNX2 RUNX3 RXRA RYR1 S100A10 S100A11 S100A11P1 S100A11P2 S100A12 S100A16 S100A2 S100A7 S100A7A S100A8
S100A9 S100P S1PR3 S1PR5 SAA1 SAA2 SAA2-SAA4 SACK1B SACK1F SACK1H SAMD12 SAMD9 SAMD9L SCAMP4 SCDP1 SCEL SCGB1A1 SCNN1A SCNN1B SCNN1G SCPEP1 SCX SDC1 SDC4 SDCBP2
SDCBPP3 SDHA SDR42E1 SDR9C7 SDSL SEC14L2 SECTM1 SELL SEMA3E SEMA3F SEMA4A SEMA4B SEPHS2P1 SEPTIN3 SERBP1P4 SERINC2 SERPINA3 SERPINB12 SERPINB13 SERPINB2 SERPINB3 SERPINB4 SERPINB5 SERPINB7 SERTAD4
SETP14 SETP22 SETP3 SETP6 SETP8 SETSIP SFN SFTA3 SH2B2 SH2D3A SH2D3C SH3KBP1 SH3RF2 SH3TC2 SHANK2 SHB SHISA4 SHISA5 SHKBP1 SHROOM2 SHROOM3 SIDT1 SIK1 SIPA1L3 SIRPA
SIRPAP1 SIRPB2 SIRPG SKOR2 SLC13A2 SLC15A3 SLC16A13 SLC16A2 SLC16A8 SLC1A1 SLC1A3 SLC20A2 SLC25A47P1 SLC25A5P1 SLC25A5P6 SLC25A6P2 SLC27A3 SLC28A1 SLC28A3 SLC31A2 SLC34A1 SLC35C1 SLC37A1 SLC39A1 SLC39A11
SLC39A12 SLC39A2 SLC44A2 SLC44A3 SLC46A2 SLC46A3 SLC47A2 SLC48A1 SLC4A11 SLC4A3 SLC52A3 SLC5A1 SLC6A14 SLC6A17 SLC6A2 SLC7A5 SLC9A3 SLCO2A1 SLFN5 SLITRK6 SLPI SLURP1 SLX9 SMARCA2 SMIM14
SMIM19 SMIM2 SMIM22 SMPDL3B SMPX SNAI2 SNAPC3 SNCG SNRPB SNRPD2P1 SNRPEP2 SNRPEP3 SNRPGP15 SNX18 SNX30 SNX5P1 SNX8 SORCS2 SOWAHB SOWAHD SOX13 SOX2 SOX30 SOX4 SP6
SPAG1 SPANXD SPATA32 SPATS2L SPCS2P4 SPDEF SPEF1 SPEG SPINK8 SPINT1 SPINT2 SPNS2 SPNS3 SPRR1A SPRR1B SPRR2A SPRR2E SPRR3 SPSB1 SPTLC1P4 SPTSSA SPTSSB SQOR SRCIN1 SRD5A2
SRD5A3 SRGAP3 SRPX2 SRSF8 SRSF9P1 SSH3 SSPOP ST14 ST3GAL1 ST6GALNAC5 STAC STAP2 STARD3 STAT1 STAT3 STAT4 STBD1 STEAP4 STING1 STIP1P3 STK24P1 STK3 STK35 STK38 STOM
STON1 STRA6 STS STUM STX16 STX19 STYK1 SULF2 SULT2B1 SUMO2P20 SUMO2P3 SUMO2P7 SUPT16HP1 SUSD2 SUSD4 SV2C SVIL2P SVOPL SYCE3 SYCP2 SYK SYNGR4 SYT12 SYT16 SYT17
SYT7 SYT8 SYTL2 SYTL4 SYTL5 TACSTD2 TAGLN2 TAGLN2P1 TANC2 TAP1 TAPBP TAPBPL TAX1BP3 TBC1D10A TBC1D2 TBC1D3 TBC1D3D TBPL2 TC2N TCAP TCF7L1 TCHH TCHHL1 TCN1 TCP11
TCP1P1 TDRD1 TDRD9 TDRKH TEAD3 TFAP2A TFAP2B TFAP2C TFRC TGFA TGFB2 TGFBI TGIF1 TGM1 TGM2 TH THAP12P1 THEM5 THNSL2 TIAM1 TICAM2 TINAGL1 TINCR TJP2 TJP3
TK1 TLR1 TLR2 TLR5 TLR6 TM4SF18 TMA16P1 TMC1 TMC5 TMCC3 TMCO5A TMED10P2 TMED7 TMED7-TICAM2 TMEM102 TMEM123 TMEM125 TMEM132A TMEM139 TMEM160 TMEM165 TMEM184A TMEM191A TMEM191B TMEM238
TMEM238L TMEM239 TMEM256-PLSCR3 TMEM265 TMEM270 TMEM38A TMEM40 TMEM51 TMEM54 TMEM61 TMEM63C TMEM65 TMEM79 TMEM92 TMPRSS11E TMPRSS13 TMPRSS2 TMPRSS4 TMSB10P1 TMSB10P2 TMSB4XP1 TMSB4XP8 TNC TNFAIP2 TNFRSF11A
TNFRSF12A TNFSF10 TNFSF13 TNK1 TNNI2 TNPO1P2 TNPO1P3 TNRC18 TNRC18P2 TNRC18P3 TNS3 TNS4 TOMM20P4 TOX2 TP53 TP53I11 TP63 TPBG TPD52L1 TPM3P8 TPPP TPRG1 TRAV13-2 TRAV39 TREM2
TREML3P TREML4 TREX1 TRIB1 TRIL TRIM14 TRIM16 TRIM16L TRIM2 TRIM29 TRIM31 TRIM34 TRIM41 TRIM47 TRIM6 TRIM6-TRIM34 TRIM7 TRIP13 TRPM2 TRPM4 TRPV5 TRPV6 TSEN34 TSKU TSPAN1
TSPAN15 TSTD1 TTC24 TTC39B TTC9 TTYH3 TUBA4A TUBBP2 TUBBP6 TWF1 TWF1P1 TXK TXNP4 TXNP5 TYMP TYRP1 TYW2 UBA1 UBA52P5 UBA52P6 UBALD2 UBASH3B UBBP1 UBBP2 UBE2CP4
UBE2L6 UBE2V1P2 UBL4B UBL5P4 UBQLN4P1 UCP3 UGT1A1 UGT1A10 UGT1A2P UGT1A3 UGT1A4 UGT1A5 UGT1A6 UGT1A7 UGT1A8 UHRF2 UIMC1 ULBP2 UNC13D UNC5A UNC93B1 UNC93B2 UNC93B4 UNC93B5 UPK2
UPK3BP1 UPP1 UQCRBP1 UQCRFS1P1 USP32P3 USP43 UTP23 VAPB VASP VAV1 VAV3 VDAC1P1 VDAC1P3 VDR VEGFC VGLL1 VIPR1 VLDLR VN1R21P VNN1 VPS16 VPS35P1 VPS37B VSIR VSNL1
VSTM2L VTCN1 VWA1 VWA2 WDR1 WDR45BP1 WFDC10B WFDC3 WFDC5 WNK2 WNT10A WNT3A WNT4 WNT5A WNT6 WNT7B WNT9A WT1 WWC3 XDH XKRX XRCC6P2 YAP1 YBX1P10 YBX1P6
YBX2 YWHAEP5 YWHAZ YWHAZP2 YWHAZP3 YWHAZP4 YWHAZP5 YWHAZP6 YWHAZP7 ZBTB45P1 ZBTB45P2 ZDHHC11 ZDHHC11B ZDHHC12 ZDHHC21 ZDHHC5 ZFAND5 ZFP3 ZFP36L1 ZFP36L2 ZFP57 ZFP62 ZG16 ZHX2 ZMYND15
ZNF185 ZNF346 ZNF402P ZNF467 ZNF469 ZNF488 ZNF532 ZNF618 ZNF630 ZNF662 ZNF704 ZNF706 ZNF750 ZNF80 ZNFX1 ZNRF2P1 ZSWIM4 ZSWIM5P2 ZYX
